Organism: Danio rerio
Source: Gene Ontology annotations (part 1 of 2)
Aspect: cellular component
Further genes annotated only to more specific terms: 402
Evidence codes: EXP inferred from experiment; IBA biological aspect of ancestor; IC inferred by curator; IDA direct assay; IEA electronic annotation; IGI genetic interaction; IMP mutant phenotype; IPI physical interaction; ISS sequence or structural similarity; NAS non-traceable author statement

Genes annotated directly (126):
- adgrg6 (adhesion G protein-coupled receptor G6): is active in, IBA | located in, EXP PMID:25118328; IEA
- notch1a (notch receptor 1a): is active in, IMP (part of hematopoietic stem cell) PMID:25416946 | located in, ISS; IEA
- mrap (melanocortin 2 receptor accessory protein): located in, IDA PMID:20138960; IEA
- asic4a (acid sensing ion channel subunit family member 4a): is active in, IBA | located in, IDA PMID:14970195; IPI with asic1c PMID:17686779; IEA
- bcar1 (BCAR1 scaffold protein, Cas family member): colocalizes with, IBA
- asic1b (acid sensing ion channel subunit 1b): is active in, IBA | located in, IDA PMID:14970195; IEA
- asic1a (acid sensing ion channel subunit 1a): is active in, IBA | located in, IDA PMID:14970195; IEA
- cd2 (CD2 molecule): located in, IDA PMID:29904386
- robo4 (roundabout, axon guidance receptor, homolog 4 (Drosophila)): is active in, IBA | located in, IDA PMID:16481322
- slc26a5 (solute carrier family 26 member 5): is active in, IBA | located in, IDA PMID:17272340; IDA PMID:17442754; IEA
- plcd4a (phospholipase C, delta 4a): located in, IDA PMID:28463110
- gdpd5b (glycerophosphodiester phosphodiesterase domain containing 5b): is active in, IBA | located in, IDA PMID:29203233
- lmbrd1 (LMBR1 domain containing 1): located in, ISS; IEA | part of, ISS
- stra6l (STRA6-like): located in, IDA PMID:29176573; IEA
- sec14l8 (SEC14-like lipid binding 8): located in, IDA PMID:28463110
- prkci (protein kinase C, iota): located in, IDA PMID:18058913
- slco1d1 (solute carrier organic anion transporter family, member 1D1): located in, IDA PMID:24126916; IEA
- glra1 (glycine receptor, alpha 1): is active in, IBA | located in, EXP PMID:10188956; EXP PMID:26344198; IEA; ISS
- gpr34l (G protein-coupled receptor 34 like): is active in, IBA | located in, IEA; ISS PMID:12835326
- hwa (huluwa): is active in, IDA (part of shield) PMID:30467143 | located in, IEA
- ghsra (growth hormone secretagogue receptor a): is active in, IBA | located in, IDA PMID:24928276; IEA
- slc39a1 (solute carrier family 39 member 1): is active in, IBA | located in, IDA PMID:15683366; ISS; IEA
- hdr (hematopoietic death receptor): located in, IDA PMID:10934476
- gja3 (gap junction protein, alpha 3): located in, IEA; ISS PMID:15213236
- gjd6 (gap junction protein delta 6): located in, IMP PMID:18337497; IEA
- slc4a3 (solute carrier family 4 member 3): is active in, IBA | located in, EXP PMID:24668450; IEA
- gdpd5a (glycerophosphodiester phosphodiesterase domain containing 5a): located in, IDA PMID:29203233
- snap25a (synaptosome associated protein 25a): is active in, IBA | located in, IDA PMID:16876784; ISS; IEA
- rp2 (RP2 activator of ARL3 GTPase): located in, EXP PMID:26034134; IEA
- adra2c (adrenoceptor alpha 2C): is active in, IBA | located in, IEA; ISS PMID:12949138
- gje1a (gap junction protein epsilon 1a): located in, EXP PMID:18068130; IEA
- stra6 (signaling receptor and transporter of retinol STRA6): is active in, IBA | located in, IDA PMID:27563101; IEA
- pals1a (protein associated with LIN7 1, MAGUK p55 family member a): is active in, IBA | located in, IDA PMID:18058913; IEA
- robo3 (roundabout, axon guidance receptor, homolog 3 (Drosophila)): is active in, IBA | located in, IDA PMID:16129585
- efna5b (ephrin A5b): is active in, ISS; IBA | located in, IEA
- mbpb (myelin basic protein b): located in, IDA PMID:24040667
- p2rx5 (purinergic receptor P2X, ligand-gated ion channel, 5): is active in, IBA | located in, IDA PMID:18850305; IEA
- lypd6 (LY6/PLAUR domain containing 6): located in, IDA PMID:23987510; IEA
- gpr25 (G protein-coupled receptor 25): located in, IDA PMID:29727602; IEA
- ric8b (RIC8 guanine nucleotide exchange factor B): is active in, ISS; IBA
- qrfprb (pyroglutamylated RFamide peptide receptor b): is active in, IDA PMID:32470519; IBA | located in, IEA
- dla (deltaA): is active in, IBA | located in, IDA PMID:19924821; IEA
- atp6ap1b (ATPase H+ transporting accessory protein 1b): located in, IDA PMID:26254189
- epcam (epithelial cell adhesion molecule): located in, IDA PMID:16552761; IDA PMID:23484855; IEA
- tmem161b (transmembrane protein 161B): located in, IDA PMID:33597309; IEA
- rgma (repulsive guidance molecule BMP co-receptor a): is active in, IBA | located in, IEA; ISS PMID:14985445
- jag1a (jagged canonical Notch ligand 1a): is active in, IMP (part of endothelial cell) PMID:25416946 | located in, ISS; IEA
- ctnnb1 (catenin beta 1): located in, EXP PMID:15494018; IDA PMID:25371059; IDA PMID:26938059; IDA PMID:30361324; 2 more
- kcnh3 (potassium voltage-gated channel subfamily H member 3): is active in, IBA | located in, IDA PMID:28443815
- adgra3 (adhesion G protein-coupled receptor A3): is active in, IBA | located in, IDA PMID:23821037; IEA
- cdh2 (cadherin 2, type 1, N-cadherin (neuronal)): located in, IDA PMID:18045497; IDA PMID:20463035; IDA PMID:21115806; IEA; 1 more
- vangl2 (VANGL planar cell polarity protein 2): is active in, IBA | located in, IDA PMID:21262816; ISS; IEA
- scube1 (signal peptide, CUB domain, EGF-like 1): is active in, IBA | located in, IDA PMID:26699903; IEA
- ghsrb (growth hormone secretagogue receptor b): is active in, IBA | located in, IDA PMID:24928276; IEA
- asic1c (acid-sensing (proton-gated) ion channel 1c): is active in, IBA | located in, IDA PMID:14970195; IPI with asic4a PMID:17686779; IPI with asic4b PMID:17686779; IEA
- gba2 (glucosylceramidase beta 2): located in, IDA PMID:26909767
- reck (reversion-inducing-cysteine-rich protein with kazal motifs): is active in, IBA | located in, EXP PMID:26051822; IDA PMID:27979830; IEA
- scn8aa (sodium channel, voltage gated, type VIII, alpha subunit a): located in, IC PMID:17623064; IEA
- trpm2 (transient receptor potential cation channel, subfamily M, member 2): is active in, IBA | located in, IDA PMID:30250252; IEA
- bncr (bouncer): located in, IDA PMID:30190407; IEA
- grk5l (G protein-coupled receptor kinase 5 like): located in, IDA PMID:27618959
- cd58 (CD58 molecule): located in, IDA PMID:29904386
- fxyd11 (FXYD domain containing ion transport regulator 11): located in, EXP PMID:21423371; IEA
- slc39a6 (solute carrier family 39 member 6): is active in, IBA | located in, NAS PMID:15129296; ISS; IEA
- cftr (CF transmembrane conductance regulator): is active in, IBA | located in, EXP PMID:23487313; ISS; IEA
- slc39a14 (solute carrier family 39 member 14): is active in, IBA | located in, IDA PMID:27231142; ISS; IEA
- tnfrsf1b (tumor necrosis factor receptor superfamily, member 1B): is active in, IMP (part of endothelial cell) PMID:25416946
- slc34a2b (solute carrier family 34 member 2b): located in, ISS PMID:27784684
- rpe65c (retinoid isomerohydrolase RPE65 c): located in, EXP PMID:21676174; IEA
- cemip2 (cell migration inducing hyaluronidase 2): located in, IDA PMID:28118600; IEA
- acvr1l (activin A receptor, type 1 like): located in, IDA PMID:32897189; ISS PMID:9566954
- dlc (deltaC): is active in, IBA | located in, IDA PMID:17196985
- ryk (receptor like tyrosine kinase): is active in, IBA | located in, IDA PMID:20660632
- oprl1 (opiate receptor-like 1): located in, IDA PMID:21773621; IEA
- unc93a (unc-93 homolog A): is active in, ISS; IBA | located in, IEA
- adra2da (adrenergic, alpha-2D-, receptor a): is active in, IBA | located in, IC PMID:15655522; IEA; ISS PMID:12949138
- dld (deltaD): is active in, IBA | located in, IDA PMID:15013799; IEA
- or91a3 (odorant receptor, family 91, subfamily A, member 3): located in, EXP PMID:21124770; IEA
- tpbg1b (trophoblast glycoprotein 1b): is active in, IBA | located in, IDA PMID:22100263
- adra2db (adrenergic, alpha-2D-, receptor b): is active in, IBA | located in, IC PMID:15655522; IEA; ISS PMID:12949138
- cpo (carboxypeptidase O): located in, IDA PMID:21921028; IEA
- fgfr1a (fibroblast growth factor receptor 1a): is active in, IBA | located in, ISS; IEA; ISS PMID:15221377
- slc22a7b.3 (solute carrier family 22 member 7b, tandem duplicate 3): located in, IDA PMID:29030288
- slc22a6l (solute carrier family 22 member 6, like): is active in, IBA | located in, IDA PMID:31255699; ISS; IEA
- spns2 (SPNS lysolipid transporter 2, sphingosine-1-phosphate): located in, EXP PMID:19074308; IEA
- tmc2a (transmembrane channel-like 2a): is active in, IBA | located in, IDA PMID:25114259; IEA
- abcc4 (ATP binding cassette subfamily C member 4 (PEL blood group)): located in, IDA PMID:23766510
- oprd1a (opioid receptor, delta 1a): is active in, IBA | located in, IDA PMID:28284867; IEA
- dscama (DS cell adhesion molecule a): located in, IDA PMID:15708557; IEA
- trpc4b (transient receptor potential cation channel, subfamily C, member 4b): is active in, IBA | located in, IDA PMID:29717981; IEA
- panx1b (pannexin 1b): is active in, IBA | located in, IDA PMID:22922822; IDA PMID:24194896; IEA
- asgr1a (asialoglycoprotein receptor 1a): located in, IDA PMID:31689552
- pacsin3 (protein kinase C and casein kinase substrate in neurons 3): located in, IDA PMID:19997509; IEA
- rock2a (rho-associated, coiled-coil containing protein kinase 2a): located in, IDA PMID:12062050; IEA
- asic4b (acid sensing ion channel subunit family member 4b): is active in, IBA | located in, IDA PMID:17686779; IPI with asic1c PMID:17686779; IEA
- ora1 (olfactory receptor class A related 1): is active in, IBA | located in, IDA PMID:24831010; IEA
- jupa (junction plakoglobin a): located in, EXP PMID:15494018; IDA PMID:26938059; IEA
- oatx (organic anion transporter X): located in, IDA PMID:31255699
- gper1 (G protein-coupled estrogen receptor 1): is active in, IBA | located in, IDA PMID:19228597; IEA
- smim1: is active in, IBA | located in, ISS; IEA; ISS PMID:23563608
- asah2 (N-acylsphingosine amidohydrolase 2): is active in, IBA | located in, IDA PMID:15271994; IEA; ISS PMID:15271994
- epb41b: located in, IDA PMID:17569566
- wnt11f2 (wnt 11, family member 2): located in, IMP PMID:16198297; IDA PMID:17130287
- oprm1 (opioid receptor, mu 1): is active in, IBA | located in, IDA PMID:28284867; IEA
- izumo1 (izumo sperm-egg fusion 1): is active in, IBA | located in, EXP PMID:39423812; IEA
- paqr7b (progestin and adipoQ receptor family member VII, b): is active in, IBA | located in, IDA PMID:16899559; IEA; ISS PMID:12574519
- ora2 (olfactory receptor class A related 2): is active in, IBA | located in, IDA PMID:24831010; IEA
- gpr34b (G protein-coupled receptor 34b): is active in, IBA | located in, IEA; ISS PMID:12835326
- fcho1 (FCH and mu domain containing endocytic adaptor 1): is active in, IBA | located in, IDA PMID:22484487; ISS
- pcdh19 (protocadherin 19): is active in, IBA | located in, IDA PMID:21115806; IEA
- gja1a (gap junction protein alpha 1a): located in, IGI with gja1b PMID:19808035; IEA
- hvcn1 (hydrogen voltage gated channel 1): is active in, IBA | located in, IDA PMID:28774948; IEA; ISS
- pcdh18a (protocadherin 18a): is active in, IBA | located in, IDA PMID:18468594; IEA
- mrap2a (melanocortin 2 receptor accessory protein 2a): is active in, IBA | located in, IDA PMID:20138960; IEA
- mc2r (melanocortin 2 receptor): is active in, IBA | located in, IDA PMID:20138960; IEA
- nkd1 (NKD inhibitor of WNT signaling pathway 1): located in, IDA PMID:21490931; IEA
- efs (embryonal Fyn-associated substrate): colocalizes with, IBA
- mbpa (myelin basic protein a): located in, IDA PMID:24040667
- msna (moesin a): is active in, IBA | located in, EXP PMID:20736288; IEA
- gja1b (gap junction protein alpha 1b): located in, IDA PMID:17599838; IDA PMID:18406403; ISS; IEA
- kirrel2 (kirre like nephrin family adhesion molecule 2): is active in, IBA | located in, IDA PMID:17529975; IEA
- il4r.1 (interleukin 4 receptor, tandem duplicate 1): located in, IDA PMID:22547699
- ntrk3b (neurotrophic tyrosine kinase, receptor, type 3b): is active in, IBA | located in, IC PMID:9520329; IEA
- cdh1 (cadherin 1, type 1, E-cadherin (epithelial)): located in, IDA PMID:19278297; IDA PMID:19911055; IEA
- adra2a (adrenoceptor alpha 2A): is active in, IBA | located in, ISS; IEA; ISS PMID:12949138
- gpr34a (G protein-coupled receptor 34a): is active in, IBA | located in, IEA; ISS PMID:12835326

Genes annotated directly: located in, IEA (1127):
dysf, tgfbr2b, dbnlb, si:dkeyp-77h1.4, mtnr1c, fnbp1b, or42a9, or62a2, stoml3b, itgb8, taar12m, adam11, ano1a, sgcg, pcdh1g5, or42d3, gpr52, cdh12a, ptp4a3b, dsg2.1, gjd1b, ehd4, slc2a3b, itgb6, sstr1b,
adgrg3, si:ch73-40i7.2, picalma, sstr5, casp20, rgs7b, sstr2b, lrrc38b, gpr142, ly6m6, pcdh2a39, cldn23l, atp1b2a, pkhd1l1.2, or42e3, gng12b, ralgps2, slc4a10a, shkbp1, orai1a, mark2b, itga2.3, adgrf6, rxfp3.3b, ptp4a1,
plekha2, ccr8.2, chrna3, atp8a1, taar20w, nmur3, dpp10, zgc:112408, nrg2a, glra4b, abcb11a, si:dkey-165a24.9, adcy5, taar20v, arhgap5, sdk2b, adrb2b, nitr1m, or64g1, cysltr2b, cdh26.2, nitr1k, rock1, rxfp3.2b, slc12a1,
nsmfb, slco1f2, rab9b, gpc6b, ptger1c, crcp, kcnc3b, epha4b, slc61a1, tyrobp, ece1, efna2b, gjc4b, rab5aa, pip4k2ab, pcdh15a, cdh24b, ttyh2, aadac, si:ch211-200p22.4, si:dkeyp-92c9.2, phka1b, fat4, ptprc, or70a5,
ptk2ab, zgc:153759, jupb, igldcp, gfra1a, cdh7a, drd5a, ly6m4, cdh12b, kcnip4a, caln1, or64b3, slc28a1, si:dkeyp-50d11.2, p2ry2.2, taar12i, cdh26.1, kcng4a, chs4, gja5a, or80a13, cryabb, ccr2, hyal2a, zgc:172106,
pcdh2a33, or64f1, pth2ra, plxnb1b, enpp4, si:ch211-286b5.5, htr7b, picalmb, kctd3, olfcq6, or61a1, or80a1, sdk1a, gucy2ca, ccr10, chs1, ntrk2a, si:cabz01068815.1, grin3a, si:dkey-102g19.3, abcc1, muc13b, or41a1, p2ry2.1, thsd7ba,
flrt3, capn1b, si:dkey-43k4.5, pcdh1g28, ppp5c, osbpl7, gpc1b, slc7a7, gng4, megf11, sstr3b, cacng7a, p4hb, cxcr3.1, tspan14, or61c2, drp2, ora4, sema6a, cd86, tjp1a, carmil3, nrg2b, nitr5, sprn,
slc2a13a, nckap1, unc5db, zgc:153913, tspan5a, vapal, sppl2b, ide, amer3, scn12aa, trpc6a, ccr12a, si:dkey-106n21.1, fyb1a, itga1, or42a1, adcyap1r1a, pkd2l1, lrrc38a, si:dkey-15j16.3, carmil2, si:dkey-246e3.4, ldlrb, btla, f11r.1,
olfcx2, taar20r, grm6b, scamp5b, acsbg1, phkb, selenow2b, olfcn1, or70a13, gpr17, gnas, pgap6, trpm5, raf1b, dcc, pik3r5, rab19, mcoln1b, bfsp1, ccr6b, cldn35, pals1b, or80a7, ackr4b, pcdh2a36,
relt, or62a1, or30bt3, sdk2a, il23r, olfcq20, sspn, hcn3, aep1, zgc:194202, xcr1a.1, kcnq1.1, tie1, vapa, palm2akap2, nitr3a, slc12a7b, cacna1ha, cxcr5, klb, cxcr1, ackr3a, caska, rimbp2a, si:dkey-208m12.2,
zp2.1, htr1fb, gja10b, taar16f, pcdh2a7, ppip5k1a, slco3a1a, or70a4, tmem106ba, magi2b, trpm7, itgb4, zmp:0000000937, si:dkey-16l2.16, cldn10e, carmil1, cdh15, pkhd1l1.1, ccr6a, gja12.2, nitr14a, si:ch211-186j3.6, cacng2b, nod1, or42a7,
or61c1, ptger4a, kcnip3a, macf1a, ap2m1b, or70a7, rapgef2b, odam, rxfp2a, gja8a, kcnab2b, adra1ba, fyb1b, ncam2b, gjc4a.2, or62c1, tspan17, nitr2b, pcdh1a, pcdh11, nitr9, marveld2b, trhra, pcdh1g30, icam3,
hcn4l, si:ch211-39f2.3, tulp3, p2rx3a, adgre5a, or64a1, kcnh2a, or62b4, kcnc1b, mep1bb, si:ch73-22o12.1, si:dkey-65b12.12, dchs2, capn2l, kcnj1a.1, adgre11, slc12a6, or80a4, cdh22, esyt1a, cacng7b, gphna, shank1, antxr2b, or41a2,
pcdh1g3, taar19e, or61b1, ubl3b, si:cabz01090165.1, atp8a2, exoc6, gap43, nrg3b, wdpcp, alpi.2, prkcaa, or55a4, slc33a2, dact2, nherf2, slc4a8, usp8, gpr78b, flvcr1, enox1, or71aq1, epha8, nrg3a, sned1,
ncam1a, lta, eys, tgm8, gfra2a, nceh1b.2, zp3.1, sstr1a, slco1f1, or71ar1, uts2r5, slc9a7, nlgn2a, gucy2cb, spire1b, xcr1b.3, utrn, slc30a8, or42d2, ptprdb, or42b2, atp2b3b, cdh19, si:ch211-236d3.4, or30bu1,
si:dkey-222p3.1, ocln1, nherf4a, trpc5b, adgrl1b, slc6a6b, or71at1, tmc4, dchs1b, pear1, anpepa, magi3a, mdga1, gpr139, olfcw1, si:ch211-241b2.5, si:dkey-169i5.4, pik3c2b, pecam1a, lrp4, caln2, cdh8, ccr12b.2, rock2b, chrm3b,
gpr61l, olfce2, add3a, ptprsb, adam8b, kcnt1a, si:busm1-71b9.3, heg1, zgc:153631, chrm5a, cacng5a, dnajc5ab, zp2.3, si:dkey-204f11.64, epha3, slc2a5, ptprea, kcnq4, si:dkey-91f15.8, sorcs2, tgfbr2a, podxl2, or80a2, gna11b, slc15a1a,
taar19c, or70a14, lrrc52, or42e2, ano9a, si:dkey-22o22.2, gpr171, cdhr5b, adorb1a, or6at1, or30bt5, si:ch211-198m17.1, gpr26, lamp2, kcnv2a, jam3a, cdk14, lancl2, f2r2.1, abhd6a, si:ch211-106h11.1, ncam2a, lypd6b, slco1f4, dhh,
si:dkey-237h12.3, aqp7, caprin2, cabp7b, slc19a3b, gngt1, hhla2a.1, myof, si:dkey-118k5.3, drd6b, cyldl, gpr68, kiaa0319, cxcr3.2, cacna1da, hbegfb, stx3a, xkr4, pcdh8.1, rftn1b, itga10, gnaq, si:dkey-26c10.5, dsg2.2, nrcama,
prkar2b, lnpep, farp1, trpv1, pi4kab, adgre13, gfra2b, lifrb, tbc1d10aa, tspoap1, or70b1, si:ch211-213o11.11, zp3c, slc9a6a, rhcgl1, pcdh1g32, kcnq5b, or60a1, adcy3a, taar20i, cdh24a, lifra, taar20u, gpam, cacng8a,
ackr4a, bdkrb2, or62b5, vipr1b, or71as2, cxcr3.3, vangl1, il17rb, cd99l2, gsk3ba, pcdh2a29, cabp7a, zgc:153911, axl, gpr84, cacna1ia, mark2a, c1qbp, cdh11, hmcn2, ca4a, kcnq2a, lipeb, slc16a8, abcb6a,
rgs7bpa, si:cabz01093077.1, dlgap1a, pcdh1g2, ptpn4b, notch1b, or80a11, tjp1b, slc23a2, cubn, plppr5b, kcnc3a, or80a6, pcdh1g29, slc12a2l, ntsr1, tjp2b, or30bt1, kcna3b, kcnb2b, scarb1, vcana, ncam1b, hhla2b.1, gng12a,
gsk3bb, apc, nf1b, slc5a5, nlgn4xa, trip10b, slc44a5a, ora5, scn1lab, or70a3, cyld, cntn5, nitr13, grm5a, cntn6, rasd2a, pag1, elapor2b, mib1, ednrbb, slc16a12a, palm1a, or62c6, esyt2a, gjd2b,
or64d1, ptpreb, hhla2b.2, fas, slc50a1, kcna1b, ptpra, ntng2b, rasd2b, mtnr1al, piezo2a, p2rx8, lrfn4a, slc44a5b, cdh13, or42a2, elapor2a, si:ch73-74h11.1, rpe65b, lrrc8db, eps15, nitr12, rftn1a, cdh16, ap2m1a,
kcnab1b, rgs1, kcng2, adgre9, amn, vezt, or61c3, sele, plpp2a, apc2, taar20t, swap70b, or42a8, olfcq16, ly6m2, ccr11.1, micall1a, pcdh2a4, rnf167, lin7b, gjd4, stxbp5b, ptgfr, gjz1, or109-6,
alp3, cacng5b, slc9a1a, marveld2a, cdhr2, cacng3b, gphnb, or80a9, kcnk4a, cobl, plcb4b, ptprz1b, bmpr1ba, slc15a1b, or80a8, cacna1g, si:dkey-23c22.9, esyt1b, parietopsin, kcna2b, cap2, pknox2, tmem97, madd, baiap2b,
abcc8b, notch2, nitr1c, epm2a, nf1a, dsg2l, or70a16, or62b3, adgrl2b.1, or42c1, lrfn2b, or63h1, kcng3, kcna2a, cdh10b, slco3a1b, im:7140096, zgc:114123, nitr7b, kcnf1b, slco2b1, fnbp1l, or70a11, bmpr1ab, or71aq2,
taar14i, rtn4rl1a, si:ch211-132p1.2, ephb2a, adgrl3.1, cxcr2, or63b2, si:ch73-122g19.1, gpr65, tbc1d10ab, igsf9bb, scn8ab, dync2h1, kcnk12, apcdd1l, swap70a, or64c1, itga2.2, olfcv1, sort1b, adgra1b, epb41l5, oclnb, gfral, rhoua,
gjc1, itm2cb, kcnh2b, zp3d.2, gpr151, ptpn4a, mrasa, slc45a4b, gjb1b, phka2, or30bw1, dlg4b, xkr7b, tmc6a, agtr1b, rxfp1, or21.49, gjb1a, mtnr1ab, taar10, nrg1, ncam3, cdh30, si:ch73-61d6.3, pcdh1g18,
gjb9a, kcnq3, rxfp3.3a1, gpr55a, caskb, nitr3d, ccr12b.1, olfcq8, ca16b, palm1b, tecta, zgc:158482, ccr9b, nptna, npy8ar, agrn, gpsm2l, igsf9ba, zmp:0000000625, adgrl2a, exoc6b, gnrhr3, gng14, prkcq, pcdh2a26,
slc35g1, fzd9a, adcy1b, kcnd2, casp22, plch1, nitr2a, si:rp71-1c10.7, nectin3a, kcnt1b, kcnab2a, taar20o, ly6m5, thsd7bb, yipf3, atp11c, ppp1r16b, npy2r, acvr2aa, pcdh2a27, or41a3, cnnm4a, inpp4ab, nkain2, or62c4,
cdh28, zmp:0000001145, ptprua, magi3b, ptprub, cacna1fb, pcdh2a10, zp3.2, or42a4, tln2b, enox2, map3k7, mtus1a, socs7, ros1, rxfp3.2a, or64e1, kcng4b, pcdh1g12, btc, gpr78a, f2rl1.1, gfra4b, c2cd5, plcb4a,
gnrhr1, cemip, tmem182b, cdh5, si:dkey-192g7.3, taar1b, grin1a, adrb3b, slc17a7b, pcdh2a22, faim2b, mtor, pcdh2a34, cacng4b, cpne2, capns1a, si:ch211-141e20.2, casr, slc12a5b, tbc1d10c, cacng8b, yrdc, flrt1a, ano1b, trpc7a,
si:zfos-1505d6.3, uts2r3, si:ch211-215c18.3, slc6a1l, chrm1a, gjb9b, ntng2a, kcnip1a, si:ch1073-459b3.2, kcnip4b, taar20j, slc12a7a, sorl1, slc12a10.1, esyt2b, or80a3, ccr9a, mmp17a, itgb5, pcdh15b, kcnv1, prkar2aa, rab11fip2, sptbn4b, c3ar1,
slco1f3, tbc1d10b, calcr, ano3, htr2cl1, rxfp3.3a2, corin, itgb2, gpr132b, pcdh2a8, kcnh7b, ghrhrb, l1cama, nitr3b, nrn1lb, ltap1, or62c5, adgrl1a, or62b2, igf1ra, plxnb2b, pik3c2a, slc12a5a, si:ch211-284e13.4, chs3

GO term: plasma membrane
The membrane surrounding a cell that separates the cell from its external environment. It consists of a phospholipid bilayer and associated proteins.
Identifier: GO:0005886
Synonyms: cell membrane; cellular membrane; cytoplasmic membrane; plasmalemma
Parent terms: is a membrane; part of cell periphery
Child terms with annotated genes: cornified envelope (2); immunological synapse (1); phagocytic cup (4); external side of plasma membrane (91); cytoplasmic side of plasma membrane (48); lateral plasma membrane (8); extrinsic component of plasma membrane (57); leading edge membrane (52); growth cone membrane (5); sarcolemma (43); cell body membrane (5); sperm plasma membrane (2); plasma membrane region (544); plasma membrane protein complex (310)
